Transcription factor: MSC (musculin)
Species: Homo sapiens
Database: ChEA3 tissue library, other lower GI
Content: genes co-expressed with the factor in samples of this tissue

Co-expressed genes (300):
CALHM2, TSPAN4, ST6GALNAC4, TMEM256-PLSCR3, SELENOM, ABHD8, FHL3, FXYD5, NEFH, SLC15A3, TGFB1I1, PLCD1, LY6E, IGFBP6, CARD9, HOXD11, CMC4, HSPB2-C11orf52, SNX8, CNN2, KCNK4, GLIPR2, CYP11A1, COLEC11, PDLIM2,
TIMP1, FNDC4, RPL35, EMP3, TUBB6, GYPC, CUEDC2, STING1, SHMT2, CAVIN3, THY1, PKIG, RPL8, CPZ, TMEM204, ADISSP, KCNIP3, S100A3, UBE2L6, HSPB2, DAMA-236L13.20, APOC1, S100A4, NLE1, GPBAR1,
GLMP, SERPINF1, PLPP1, SPON2, TUBB3, NPM3, IFITM3, NINJ1, NEXN, NTMT1, IFI27L2, SNAPC2, RBP1, RGS16, RTN2, PPIC, SNAP47, C20orf141, PODNL1, RTL8B, EIF4EBP1, DLGAP4, PRAF2, RAMP1, G6PD,
SYNGR1, MRPL11, CARD16, PDLIM4, RARRES2, STMN3, RPL24P4, C1QTNF1, OLFML3, APBB1, UROD, CDIP1, TCEAL3, CSDC2, FIBP, NPC2, EMD, ELOVL3, FCN1, LINC02572, RPL18A, RP11-404P21.8, PCOLCE, ASIP, S100A6,
TRMT61A, MMP17, ECSIT, TMEM120A, RHOG, LSM10, CDKN2C, APOD, CCDC184, RPL13, NOB1, VAMP5, FKBP7, HAND2, COX7A1, FEZ1, RPLP2, GPX7, CDC42EP2, CDK4, OXA1L, MANBAL, JOSD2, FABP5, MRPL10,
AC007325.4, C1QTNF6, COPZ2, TCEAL1, URM1, NUDT1, HCFC1R1, EFEMP2, PRSS21, PPP1R14A, LMCD1, PLPPR2, REM1, REXO2, CDC42EP1, CNRIP1, PDLIM7, RAB34, MRGPRF, GGT5, TMEM222, KLK8, IFI35, RAB3IL1, CCL17,
ZNF581, CLEC3B, PROCR, AGAP2, HCST, IKBKG, ENG, HSD3B7, FKBP11, IMPDH1, MAD2L2, EXOSC5, CD248, CCDC106, GPR137, SH2D2A, HAGHL, PLPP7, CPT1C, CHIC2, STX10, RPRM, APEX1, CCDC85B, RPS27,
RNH1, SLC29A3, RELB, IFITM1, PCBP3, UBTD1, NUDT16L1, ALKBH3, C2, HAAO, C11orf68, THAP8, NSMCE1, B3GAT3, THG1L, ZNF385A, IFITM2, EHD2, MYC, PILRA, NKAPL, A1BG, CAV1, MRPS34, PDE4A,
TMEM109, RTL8C, GALK1, FXYD1, RAB24, SERPINH1, AEBP1, ISLR, RP11-196G11.1, HOMER3, DCTN3, PDPN, RPL37A, MIIP, GPC1, EIF3F, FAM50B, CHI3L2, MGP, SEC61B, NFKBIL1, SHISA4, SNX17, NCBP2AS2, RAB7B,
NIFK, RPLP1, USB1, ACP5, RNF25, LDAF1, B4GALT7, STOML2, FUNDC2, JAGN1, KCTD17, RPL22L1, TAFA5, TCEAL4, STAR, PLEKHF1, CDK5, BPIFA2, GAA, ELP6, CLEC11A, DCTN2, RSU1, WDR18, KIF26A,
BMP1, VPS18, HSD17B14, RPL24, LSM2, ECE2, RP11-79P5.10, RTL8A, PYGM, PLOD3, RETN, CD99, NRSN2, SRRM3, PNMA6A, PINLYP, RRAS, DRAP1, SLC38A5, TOE1, RIPOR1, MRPS6, FCER1G, LDOC1, STX5,
DEF8, TYROBP, ALKBH2, LST1, CCDC86, MXRA8, SNHG32, NUDT5, MRPL17, MPV17, ERCC1, TMEM39B, RPS2P5, GNL1, PPP1R18, MAP7D3, FOXL2, NXT1, DTX1, TADA3, RP11-475E11.9, ELL, R3HCC1, ZYX, FBXO17
